aortic aneurysm, familial thoracic 11, susceptibility to
Homo sapiens, GenCC gene-disease validity submissions

Identifier: MONDO:0044301

Genes (1):
- FOXE3 (forkhead box E3): strong (autosomal dominant, Labcorp Genetics (formerly Invitae)) PMID:111042 PMID:26854927; moderate (autosomal dominant, PanelApp Australia) PMID:11159941 PMID:11980846
